# PD182836

Organism: Homo sapiens
Source: Probes & Drugs

Targets (16):
- GABRA2 (gamma-aminobutyric acid type A receptor subunit alpha2): biochemical pActivity 8.85
- GABRA6 (gamma-aminobutyric acid type A receptor subunit alpha6): biochemical pActivity 8.85
- GABRG3 (gamma-aminobutyric acid type A receptor subunit gamma3): biochemical pActivity 8.85
- GABRB2 (gamma-aminobutyric acid type A receptor subunit beta2): biochemical pActivity 8.85
- GABRQ (gamma-aminobutyric acid type A receptor subunit theta): biochemical pActivity 8.85
- GABRA5 (gamma-aminobutyric acid type A receptor subunit alpha5): biochemical pActivity 8.85
- GABRA4 (gamma-aminobutyric acid type A receptor subunit alpha4): biochemical pActivity 8.85
- GABRB3 (gamma-aminobutyric acid type A receptor subunit beta3): biochemical pActivity 8.85
- GABRD (gamma-aminobutyric acid type A receptor subunit delta): biochemical pActivity 8.85
- GABRP (gamma-aminobutyric acid type A receptor subunit pi): biochemical pActivity 8.85
- GABRB1 (gamma-aminobutyric acid type A receptor subunit beta1): biochemical pActivity 8.85
- GABRA1 (gamma-aminobutyric acid type A receptor subunit alpha1): biochemical pActivity 8.85
- GABRE (gamma-aminobutyric acid type A receptor subunit epsilon): biochemical pActivity 8.85
- GABRG2 (gamma-aminobutyric acid type A receptor subunit gamma2): biochemical pActivity 8.85
- GABRG1 (gamma-aminobutyric acid type A receptor subunit gamma1): biochemical pActivity 8.85
- GABRA3 (gamma-aminobutyric acid type A receptor subunit alpha3): biochemical pActivity 8.85
